microRNA set: GO0045295 gamma catenin binding
Species: Homo sapiens
Database: miEAA, miRWalk GO mature

microRNAs (51):
hsa-let-7a-5p, hsa-let-7d-5p, hsa-miR-1-3p, hsa-miR-106b-5p, hsa-miR-10a-5p, hsa-miR-10b-5p, hsa-miR-124-3p, hsa-miR-133b, hsa-miR-135a-5p, hsa-miR-135b-5p, hsa-miR-138-5p, hsa-miR-145-5p, hsa-miR-148a-3p, hsa-miR-148b-3p, hsa-miR-149-5p, hsa-miR-155-5p, hsa-miR-16-5p, hsa-miR-17-5p, hsa-miR-186-5p, hsa-miR-192-5p, hsa-miR-193b-3p, hsa-miR-194-5p, hsa-miR-204-5p, hsa-miR-21-5p, hsa-miR-210-3p,
hsa-miR-215-5p, hsa-miR-25-3p, hsa-miR-26a-2-3p, hsa-miR-26a-5p, hsa-miR-26b-5p, hsa-miR-27a-3p, hsa-miR-27b-5p, hsa-miR-296-3p, hsa-miR-30a-5p, hsa-miR-30c-5p, hsa-miR-31-5p, hsa-miR-32-5p, hsa-miR-324-5p, hsa-miR-328-3p, hsa-miR-331-3p, hsa-miR-335-5p, hsa-miR-33a-5p, hsa-miR-34a-5p, hsa-miR-3928-3p, hsa-miR-423-3p, hsa-miR-615-3p, hsa-miR-744-5p, hsa-miR-769-3p, hsa-miR-877-3p, hsa-miR-9-5p,
hsa-miR-935
